# Human adenovirus 58 fiber (gene: L5)

Organism: Homo sapiens
Source: Enrichr library Virus-Host PPI P-HIPSTer 2020
Set type: human proteins that interact, or are predicted to interact, with a virus or viral protein
Resource: http://phipster.org/

Genes (146):
INVS POTEI ASB4 BRCA1 CTTNBP2 TEX14 ANKRD66 ANKRD37 RAD23B ANKRD19P FEM1A YWHAH ANKS3 VCAM1 RIPK4 ANK1 ANKRD63 FEM1B PPP1R12B YWHAZ ASB3 NFKBIE APP ANKRD26 TTN
ANKRD35 ILK ANKRD61 SMAD3 UBC ANKS1B STAT3 ANKRD16 ASB14 NOTCH2 ANKRD44 ANKRD49 ANKS4B PPP1R12C ANKRD30B POTEF YWHAE PPP1R16A ANKRD28 ASB18 CXADR ANKRD42 VSIG4 CSNK2A1 ANKS1A
ANKRD36C ANKRD13C NOTCH4 TANC1 ASB5 ATM STAT1 CLMP ANKRD65 ASB16 ASPG NECTIN3 BCAN UACA NCAM1 TNNI3K ASB10 ASB7 ANKRD20A4P ANKRD52 RB1 NFKBIA TANC2 VSIG8 KIDINS220
BCORL1 LRIG3 ASB6 ASB13 ANK3 ARRB2 BTNL2 POTEJ ANKRD20A8P ANKHD1 SFN ANKRD60 USH1G HLA-DMA BAG3 TRPA1 ANKRD36B ANKRD33B PLA2G6 GRB2 ANKRD1 CTNNB1 NFKB2 ESPNL ASB11
TNKS GABPB2 PPP1R16B ANKK1 ANKRD30A FN1 ANKRD27 HACE1 EHMT2 ITGA4 ESPN IGSF9B CASKIN2 ANKRD54 ANKRD24 BARD1 ANKDD1A TNKS2 SUMO2 NFKB1 VHL ANKRD23 FANK1 SRC ANKRD17
LRFN3 VTCN1 RBL1 ICOSLG KAZALD1 ANK2 NOTCH1 YWHAG ASB12 DAPK1 HAPLN4 ANKRD55 TRIM28 YWHAQ RBL2 PPP1R27 FEM1C CDKN2A YWHAB IGSF8 ASB15
